positive regulation of nuclear division
Homo sapiens, Harmonizome dataset GO Biological Process Annotations 2015

Any process that activates or increases the frequency, rate or extent of nuclear division, the partitioning of the nucleus and its genetic information. (Gene Ontology, GO_0051785)

Link: http://amigo.geneontology.org/amigo/term/GO:0051785
Set type: biological process

Genes (52):
- DMRT1 (doublesex and mab-3 related transcription factor 1)
- IL1B (interleukin 1 beta)
- EREG (epiregulin)
- IGF1R (insulin like growth factor 1 receptor)
- ESPL1 (extra spindle pole bodies like 1, separase)
- EDN3 (endothelin 3)
- MSX1 (msh homeobox 1)
- AURKA (aurora kinase A)
- WNT5A (Wnt family member 5A)
- UBE2B (ubiquitin conjugating enzyme E2 B)
- IL1A (interleukin 1 alpha)
- IGF2 (insulin like growth factor 2)
- INS (insulin)
- EGF (epidermal growth factor)
- BTC (betacellulin)
- NSMCE2 (NSE2 SUMO ligase component of SMC5/6 complex)
- DLGAP5 (DLG associated protein 5)
- WNT4 (Wnt family member 4)
- EDN1 (endothelin 1)
- TNF (tumor necrosis factor)
- TGFA (transforming growth factor alpha)
- CD28 (CD28 molecule)
- NEUROG1 (neurogenin 1)
- FGF8 (fibroblast growth factor 8)
- PRDM9 (PR/SET domain 9)
- RB1 (RB transcriptional corepressor 1)
- PTEN (phosphatase and tensin homolog)
- CUL3 (cullin 3)
- LRP5 (LDL receptor related protein 5)
- PLK1 (polo like kinase 1)
- PLCB1 (phospholipase C beta 1)
- INSR (insulin receptor)
- PDGFRB (platelet derived growth factor receptor beta)
- CAMK2B (calcium/calmodulin dependent protein kinase II beta)
- DRD3 (dopamine receptor D3)
- MSX2 (msh homeobox 2)
- NUSAP1 (nucleolar and spindle associated protein 1)
- TGFB1 (transforming growth factor beta 1)
- UBE2C (ubiquitin conjugating enzyme E2 C)
- IGF1 (insulin like growth factor 1)
- PDGFB (platelet derived growth factor subunit B)
- SIRT2 (sirtuin 2)
- HOXA13 (homeobox A13)
- RGCC (regulator of cell cycle)
- BECN1 (beclin 1)
- DAZL (deleted in azoospermia like)
- NPM2 (nucleophosmin/nucleoplasmin 2)
- PHIP (PHIP subunit of CUL4-Ring ligase complex)
- SH2B1 (SH2B adaptor protein 1)
- SMC5 (structural maintenance of chromosomes 5)
- PIWIL2 (piwi like RNA-mediated gene silencing 2)
- EPGN (epithelial mitogen)
